SCARNA5
Homo sapiens, miEAA, NPInter mature

microRNAs (3):
- hsa-miR-377-3p
- hsa-miR-501-3p
- hsa-miR-502-5p
